brahma complex
Arabidopsis thaliana, Gene Ontology annotations

A SWI/SNF-type complex that contains 8 to 14 proteins, including both conserved (core) and nonconserved components; contains the ATPase product of the Drosophila brm (brahma) or mammalian SMARCA2/BAF190B/BRM gene, or an ortholog thereof.

Identifier: GO:0035060
Synonyms: BRM complex
Parent terms: is a SWI/SNF superfamily-type complex
Aspect: cellular component
Evidence codes: IEA electronic annotation

Genes annotated directly (1):
- LFR (ARM repeat superfamily protein): part of, IEA
